positive regulation of cellular component biogenesis
Xenopus tropicalis, Gene Ontology annotations

Any process that activates or increases the frequency, rate or extent of cellular component biogenesis, a process that results in the biosynthesis of constituent macromolecules, assembly, and arrangement of constituent parts of a cellular component.

Identifier: GO:0044089
Parent terms: is a regulation of cellular component biogenesis; is a positive regulation of cellular process
Regulates: positively regulates cellular component biogenesis
Child terms with annotated genes: positive regulation of protein-containing complex assembly (27); positive regulation of actin filament bundle assembly (15); positive regulation of plasma membrane bounded cell projection assembly (26); positive regulation of cell junction assembly (23); positive regulation of organelle assembly (15); positive regulation of exosomal secretion (1)
Aspect: biological process
Evidence codes: IEA electronic annotation

Genes annotated directly (1):
- evl (Enah/Vasp-like): acts upstream of or within, IEA

Further genes annotated to more specific terms (95):
- akirin1 (akirin 1)
- amigo1 (adhesion molecule with Ig-like domain 1)
- amigo2 (adhesion molecule with Ig-like domain 2)
- amigo3 (adhesion molecule with Ig-like domain 3)
- ankrd53 (ankyrin repeat domain 53)
- arhgef10 (Rho guanine nucleotide exchange factor 10)
- arhgef10l (Rho guanine nucleotide exchange factor 10 like)
- atg2a (autophagy related 2A)
- atp13a2 (ATPase cation transporting 13A2)
- baiap2 (BAI1-associated protein 2)
- baiap2l1 (BAI1 associated protein 2 like 1)
- baiap2l2 (BAI1 associated protein 2 like 2)
- brcc3 (BRCA1/BRCA2-containing complex subunit 3)
- cdc42ep1 (CDC42 effector protein 1)
- cdc42ep2 (CDC42 effector protein 2)
- cdc42ep3 (CDC42 effector protein 3)
- cdc42ep4 (CDC42 effector protein 4)
- cdc42ep5 (CDC42 effector protein 5)
- cep120 (centrosomal protein 120kDa)
- clip1 (CAP-Gly domain containing linker protein 1)
- clstn1 (calsyntenin 1)
- clstn2 (calsyntenin 2)
- clstn3 (calsyntenin 3)
- cnot1 (CCR4-NOT transcription complex subunit 1)
- cpap (centrosome assembly and centriole elongation protein)
- cracd (capping protein inhibiting regulator of actin dynamics)
- def8 (differentially expressed in FDCP 8 homolog)
- dock11 (dedicator of cytokinesis 11)
- drg1 (developmentally regulated GTP binding protein 1)
- entr1 (endosome associated trafficking regulator 1)
- eps8 (epidermal growth factor receptor pathway substrate 8)
- eps8l1 (EPS8 like 1)
- eps8l2 (EPS8-like 2)
- eps8l3 (EPS8-like 3)
- fhod1 (formin homology 2 domain containing 1)
- fhod3 (formin-like 3)
- fmr1 (fragile X messenger ribonucleoprotein 1)
- gp5 (glycoprotein V platelet)
- lats2 (large tumor suppressor kinase 2)
- limch1 (LIM and calponin homology domains 1)
- limk1 (LIM domain kinase 1)
- LOC100485322 (brain-specific angiogenesis inhibitor 1-associated protein 2)
- LOC101730247 (dual specificity testis-specific protein kinase 1)
- LOC733735
- lrrc15 (leucine rich repeat containing 15 gene 1)
- lrrc24 (leucine rich repeat containing 24)
- lrrc4b (leucine rich repeat containing 4B)
- lrrtm1 (leucine rich repeat transmembrane neuronal 1)
- lrrtm4 (leucine rich repeat transmembrane neuronal 4)
- mavs (mitochondrial antiviral signaling protein)
- mien1 (migration and invasion enhancer 1)
- mtss1 (metastasis suppressor 1, gene 1)
- myo3a (myosin IIIA)
- myo3b (myosin 3b)
- nck1 (NCK adaptor protein 1)
- nck2 (NCK adaptor protein 2)
- ndel1 (nudE neurodevelopment protein 1 like 1)
- nek7 (NIMA-related kinase 7)
- nrp1 (neuropilin 1)
- palm (paralemmin)
- pan2 (poly(A) specific ribonuclease subunit PAN2)
- pan3 (poly(A) specific ribonuclease subunit PAN3)
- pfn1 (profilin 1)
- pfn2 (profilin 2)
- plk4 (polo like kinase 4)
- ppm1e (protein phosphatase, Mg2+/Mn2+ dependent 1E)
- ppm1f (protein phosphatase, Mg2+/Mn2+ dependent 1F)
- ppp1r35 (protein phosphatase 1 regulatory subunit 35)
- psmc6 (proteasome 26S subunit, ATPase 6)
- rab3gap1 (RAB3 GTPase activating protein catalytic subunit 1)
- rabl3 (RAB, member of RAS oncogene family-like 3)
- rac2 (Rac family small GTPase 2)
- rtn4rl1 (reticulon 4 receptor-like 1)
- rtn4rl2 (reticulon 4 receptor like 2)
- sdc1 (syndecan 1)
- slain1 (SLAIN motif family member 1)
- slain2 (SLAIN motif family member 2)
- slitrk1 (SLIT and NTRK like family member 1)
- slitrk2 (SLIT and NTRK like family member 2)
- slitrk3 (SLIT and NTRK like family member 3)
- slitrk4 (SLIT and NTRK like family member 4)
- slitrk5 (SLIT and NTRK like family member 5)
- slitrk6 (SLIT and NTRK like family member 6)
- snx30 (sorting nexin family member 30)
- snx4 (sorting nexin 4)
- srpx2 (sushi-repeat containing protein X-linked 2)
- syndig1 (synapse differentiation inducing 1)
- synpo (synaptopodin)
- synpo2 (synaptopodin 2)
- synpo2l (synaptopodin 2-like)
- tapt1 (transmembrane anterior posterior transformation 1)
- thy1 (Thy-1 cell surface antigen)
- tppp3 (tubulin polymerization-promoting protein family member 3)
- vasp (vasodilator stimulated phosphoprotein)
- XB5822256 (provisional ortholog of CDC42 effector protein 2)
